Organism: Canis lupus familiaris
Source: Gene Ontology annotations
Aspect: biological process
Evidence codes: IBA biological aspect of ancestor; IEA electronic annotation; ISS sequence or structural similarity

Genes annotated directly (2):
- HSF4 (heat shock transcription factor 4): involved in, IBA; IEA
- IGF1 (insulin like growth factor 1): involved in, ISS

Genes annotated directly: involved in, IEA (8):
- GHITM (growth hormone inducible transmembrane protein)
- GPX1 (glutathione peroxidase 1)
- HGF (hepatocyte growth factor)
- PARL (presenilin associated rhomboid like)
- PPIF (peptidylprolyl isomerase F)
- PRELID1 (PRELI domain containing 1)
- PRKN (parkin RBR E3 ubiquitin protein ligase)
- PSMD10 (proteasome 26S subunit, non-ATPase 10)

GO term: negative regulation of release of cytochrome c from mitochondria
Any process that decreases the rate, frequency or extent of release of cytochrome c from mitochondria, the process in which cytochrome c is enabled to move from the mitochondrial intermembrane space into the cytosol, which is an early step in apoptosis and leads to caspase activation.
Identifier: GO:0090201
Parent terms: is a negative regulation of organelle organization; is a regulation of release of cytochrome c from mitochondria; is a negative regulation of apoptotic signaling pathway
Regulates: negatively regulates release of cytochrome c from mitochondria
